Phenotype: Ectopic ossification
Species: Homo sapiens
Database: Human Phenotype Ontology gene annotations
Description: Formation of abnormal, extraskeletal bony tissue, i.e., the presence of bone in soft tissue where bone normally does not exist.
Identifier: HP:0011986
Synonyms: Ectopic bone formation; Heterotopic ossification
Parent terms: is a Abnormal bone ossification
Child terms with annotated genes: Ectopic ossification in muscle tissue (2); Ectopic ossification in tendon tissue (1); Ectopic ossification in ligament tissue (1); Subcutaneous ossification (1)

Genes with this phenotype in their diseases (4):
- ACVR1 (activin A receptor type 1): Fibrodysplasia ossificans progressiva (ORPHA:337, obligate)
- GNAS (GNAS complex locus): Pseudohypoparathyroidism type 1A (ORPHA:79443, frequent); Pseudohypoparathyroidism type 1C (ORPHA:79444, frequent); Pseudopseudohypoparathyroidism (ORPHA:79445, frequent)
- LBR (lamin B receptor): Greenberg dysplasia (OMIM:215140, 1/3)
- NT5E (5'-nucleotidase ecto): hereditary arterial and articular multiple calcification syndrome (OMIM:211800)
